microRNA set: cell
Species: Mus musculus
Database: miEAA, miRPathDB GO Cellular component mature

microRNAs (13):
- mmu-miR-100-3p
- mmu-miR-1191b-3p
- mmu-miR-1224-5p
- mmu-miR-126a-5p
- mmu-miR-151-5p
- mmu-miR-186-5p
- mmu-miR-1932
- mmu-miR-1960
- mmu-miR-3058-5p
- mmu-miR-369-5p
- mmu-miR-378b
- mmu-miR-7085-3p
- mmu-miR-7650-3p
